Organism: Drosophila melanogaster
Source: Alliance of Genome Resources disease annotations
Evidence codes: IEA electronic annotation

Associated genes (1):
- Pten (Phosphatase and tensin homolog): marker via orthology, IEA based on PTEN (Hsa) | implicated via orthology, IEA based on PTEN (Hsa); IEA based on PTEN (Hsa), Pten (Mmu)

Disease: Cowden syndrome 1
A Cowden syndrome that is characterized by macrocephaly, multiple noncancerous tumors and hamartomas, and dark freckles on the penis, and has material basis in heterozygous germline mutation in the PTEN gene on chromosome 10q23.
Identifier: DOID:0050657
Synonyms: BZS; CS; CWS1; macrocephaly, multiple lipomas and hemangiomata; macrocephaly, pseudopapilledema and multiple hemangiomas; macrocephaly, pseudopapilledema, and multiple hemangiomata
Parent terms: is a autosomal dominant disease; is a hemangioma; is a Cowden syndrome; is a Multiple Primary Neoplasms; is a Macrocephaly; is a Hereditary Neoplastic Syndromes
